Set: PMC10854734__F5
Species: Homo sapiens
Database: Harmonizome dataset PFOCR Pathway Figure Associations 2024
Description: SADS-CoV infection induces apoptosis and complete autophagy (Pathway Figure Optical Character Recognition, )
Study: PMC10854734
Link: https://pfocr.wikipathways.org/figures/PMC10854734__F5.html
Set type: pathway
Association: protein-pathway associations extracted from figures in published literature
Measurement: association by literature curation

Genes (10):
CASP9, PLP1, FADD, BID, ALG13, ULK1, MTOR, ELK1, CASP8, ATG14
